Organism: Rattus norvegicus
Source: Gene Ontology annotations
Aspect: molecular function
Evidence codes: IBA biological aspect of ancestor; IEA electronic annotation; ISO sequence orthology; ISS sequence or structural similarity

Genes annotated directly (1):
- Aplnr: enables, ISS; IBA; IEA; ISO

GO term: apelin receptor activity
Combining with the peptide apelin to initiate a change in cell activity.
Identifier: GO:0060182
Parent terms: is a G protein-coupled peptide receptor activity
